Organism: Mus musculus
Source: miEAA, miRWalk GO mature

microRNAs (47):
mmu-let-7b-5p, mmu-miR-103-3p, mmu-miR-122-5p, mmu-miR-124-3p, mmu-miR-133a-3p, mmu-miR-133a-5p, mmu-miR-136-5p, mmu-mir-137, mmu-miR-143-3p, mmu-miR-145a-5p, mmu-miR-149-5p, mmu-miR-155-5p, mmu-miR-15a-5p, mmu-miR-16-5p, mmu-miR-17-5p, mmu-miR-181a-5p, mmu-miR-184-3p, mmu-miR-190a-5p, mmu-miR-195a-5p, mmu-miR-196a-5p, mmu-miR-19b-3p, mmu-miR-204-5p, mmu-miR-223-3p, mmu-miR-24-3p, mmu-miR-26a-5p,
mmu-miR-297a-5p, mmu-miR-301b-3p, mmu-miR-30e-5p, mmu-miR-31-5p, mmu-miR-324-3p, mmu-miR-335-5p, mmu-miR-340-5p, mmu-miR-34b-5p, mmu-miR-362-5p, mmu-miR-425-5p, mmu-miR-449a-5p, mmu-miR-451a, mmu-miR-466h-5p, mmu-miR-468-3p, mmu-miR-483-3p, mmu-miR-503-5p, mmu-miR-541-5p, mmu-miR-574-5p, mmu-miR-758-3p, mmu-miR-7b-5p, mmu-miR-9-5p, mmu-mir-98

microRNA set: GO0051301 cell division
